# coreceptor activity

Organism: Mus musculus
Source: Gene Ontology annotations
Aspect: molecular function
Evidence codes: IBA biological aspect of ancestor; IDA direct assay; IEA electronic annotation; IGI genetic interaction; IMP mutant phenotype; ISO sequence orthology; ISS sequence or structural similarity; TAS traceable author statement

Combining with an extracellular or intracellular messenger, and in cooperation with a nearby primary receptor, initiating a change in cell activity.

Genes annotated directly (23):
- Ghsr (growth hormone secretagogue receptor): enables, IDA (has input Gnaq; part of phospholipase C-activating G protein-coupled receptor signaling pathway; part of regulation of synaptic plasticity) PMID:26590421; IDA (has input Gnaq; part of phospholipase C-activating G protein-coupled receptor signaling pathway; part of regulation of defecation) PMID:40441153
- Il6st (interleukin 6 signal transducer): contributes to, ISO | enables, IEA; ISO
- Rgmb (repulsive guidance molecule family member B): enables, IBA
- Itgav (integrin alpha V): enables, ISS; IEA; ISO
- Cspg4 (chondroitin sulfate proteoglycan 4): enables, IDA PMID:26437238
- Lrp4 (low density lipoprotein receptor-related protein 4): enables, IDA (part of enzyme-linked receptor protein signaling pathway; part of positive regulation of Rac protein signal transduction; directly positively regulates protein tyrosine kinase activity) PMID:18848351; IDA (part of enzyme-linked receptor protein signaling pathway; part of positive regulation of Rac protein signal transduction) PMID:18957220
- Ramp2 (receptor (calcitonin) activity modifying protein 2): enables, IDA PMID:10854696; IEA; IBA; ISO
- Kdr (kinase insert domain protein receptor): enables, IGI with UniProtKB:O15041 (part of negative regulation of neuron apoptotic process; part of semaphorin-plexin signaling pathway) PMID:25985275
- Erbb2 (erb-b2 receptor tyrosine kinase 2): enables, IMP (occurs in osteoblast; part of semaphorin-plexin signaling pathway; has input Plxnb1) PMID:22019888
- Lifr (LIF receptor alpha): contributes to, ISO | enables, IEA; ISO
- Itgb8 (integrin beta 8): enables, IDA PMID:22278742
- Cd22 (CD22 antigen): enables, TAS PMID:11606382
- Rgma (repulsive guidance molecule family member A): enables, IGI with Bmp2 PMID:15975920; IGI with Bmp4 PMID:15975920; IBA
- Cripto (cripto, EGF-CFC family member): enables, IDA PMID:11389842
- Hjv (hemojuvelin BMP co-receptor): enables, IGI with Bmp2 PMID:16604073; IBA; IEA; ISO
- Gfra4 (glial cell line derived neurotrophic factor family receptor alpha 4): enables, TAS PMID:10331972
- Itgb6 (integrin beta 6): enables, ISS; IEA; ISO
- Ngfr (nerve growth factor receptor (TNFR superfamily, member 16)): enables, IBA; IEA; ISO
- Gfra3 (glial cell line derived neurotrophic factor family receptor alpha 3): enables, TAS PMID:10331972
- Reck (reversion-inducing-cysteine-rich protein with kazal motifs): enables, IDA (part of canonical Wnt signaling pathway) PMID:30026314
- Ramp1 (receptor (calcitonin) activity modifying protein 1): enables, IDA PMID:10854696; IEA; IBA; ISO
- Ramp3 (receptor (calcitonin) activity modifying protein 3): enables, IDA PMID:10854696; IEA; IBA; ISO
- Nradd (neurotrophin receptor associated death domain): enables, IBA

Genes annotated directly: enables, IEA (4):
Ackr3, Cd80, Cd8b1, Cxcr6

Genes annotated directly: enables, IEA; ISO (13):
- Lbp (lipopolysaccharide binding protein)
- Cd4 (CD4 antigen)
- Eng (endoglin)
- Il2rb (interleukin 2 receptor, beta chain)
- Il2rg (interleukin 2 receptor, gamma chain)
- Il1rap (interleukin 1 receptor accessory protein)
- Cdon (cell adhesion associated, oncogene regulated)
- Gpr15 (G protein-coupled receptor 15)
- Il17rc (interleukin 17 receptor C)
- Il18rap (interleukin 18 receptor accessory protein)
- Lrp5 (low density lipoprotein receptor-related protein 5)
- Il12rb2 (interleukin 12 receptor, beta 2)
- Acvr2a (activin receptor IIA)

Genes annotated directly: enables, ISO (18):
- Cd19 (CD19 antigen)
- Crlf2 (cytokine receptor-like factor 2)
- Csf2rb (colony stimulating factor 2 receptor, beta, low-affinity (granulocyte-macrophage))
- Csf2rb2 (colony stimulating factor 2 receptor, beta 2, low-affinity (granulocyte-macrophage))
- Fcrl1 (Fc receptor-like 1)
- Fcrl5 (Fc receptor-like 5)
- Igsf1 (immunoglobulin superfamily, member 1)
- Il10rb (interleukin 10 receptor, beta)
- Il12rb1 (interleukin 12 receptor, beta 1)
- Lilra6 (leukocyte immunoglobulin-like receptor, subfamily A (with TM domain), member 6)
- Lrp1 (low density lipoprotein receptor-related protein 1)
- Lrp6 (low density lipoprotein receptor-related protein 6)
- Osmr (oncostatin M receptor)
- Pira12 (paired-Ig-like receptor A12)
- Pira13 (paired-Ig-like receptor A13)
- Pira2 (paired-Ig-like receptor A2)
- Pirb (paired Ig-like receptor B)
- Tgfbr3 (transforming growth factor, beta receptor III)

Complexes and other annotated entities (2):
- CD8alpha-alpha complex: enables, IDA PMID:22081144
- CD8alpha-beta complex: enables, IDA PMID:22081144

Identifier: GO:0015026
Parent terms: is a signaling receptor activity
